Heartburn
Homo sapiens, Harmonizome dataset DisGeNET Gene-Phenotype Associations

Link: https://www.disgenet.org/browser/0/1/0/C0018834
Set type: phenotype
Association: gene-phenotype associations curated from genetic association studies
Measurement: genetic association by data aggregation from genome-wide association and other genetic association studies

Genes (127):
ACAN ACKR3 ACSS2 ACTB ADRA1A ADRA2B ALB APOBEC3A APOBEC3A_B ASIC1 ASIC3 ATF4 ATP12A ATP4A ATP6V0D2 BEST3 BRS3 BTN1A1 CA1 CA9 CACNA1E CASP3 CAT CBLIF CCN1
CD44 CD5L CD69 CFTR CHRM3 CLN3 CPSF4 CRYZ CXCR6 CYLD CYP2A7 CYP2C19 DAG1 DDX41 DHCR24 DKK1 DKK4 DNAJB1 DNMT1 ECI1 EDNRA EFNB2 EIF6 ENDOU EPO
EXOSC6 F2RL1 FOXF1 FUT3 FZD4 GABRA6 GAST GATA6 GDNF GLA GPR151 GPR42 GPR68 GPRC6A GRHL3 HMGN4 IDH1 IL33 ISLR2 KCNK3 KCNK9 KIT KLK3 LAT2 LGR6
LOX LPAR2 LPAR3 LPP MAPK8 MB MCF2L2 MGMT MRGPRX1 MRGPRX3 MRGPRX4 MT-CO2 NPDC1 NR1I2 NR5A2 OXER1 PAEP PAF1 PAH PIK3CA PIK3CB PIK3CD PIK3CG PLS1 POU5F1
PPP1R2C PTGER1 PTGS2 S100A10 SARDH SLC25A10 SLC26A3 SLC52A1 SLC9A1 SOD1 SOX10 SOX2 SPTA1 SRL SSTR4 TAT TCFL5 TFEB TFF3 TNF TNMD TPO TRPM8 TRPV1 TSPO
VEGFA VEGFC
